Organism: Homo sapiens
Source: miEAA, NPInter mature

microRNAs (1):
hsa-miR-374a-3p

microRNA set: UBE4A
